MP_DELAYED_ESTROUS_CYCLE
Mus musculus, MSigDB 2026.2.Mm, Mammalian Phenotype Ontology

onset of the estrous cycle of females occurring at a later than expected age

Exact source: MP:0009008

Members (6):
Chd7, Gata4, Lepr, Magel2, Polr3h, Rora
